Set: SKI
Species: Homo sapiens
Database: Harmonizome dataset Pathway Commons Protein-Protein Interactions
Description: SKI proto-oncogene. This gene encodes the nuclear protooncogene protein homolog of avian sarcoma viral (v-ski) oncogene. It functions as a repressor of TGF-beta signaling, and may play a role in neural tube development and muscle differentiation. [provided by RefSeq, Oct 2009] (NCBI Entrez Gene Database, 6497)
Link: http://www.ncbi.nlm.nih.gov/gene/6497
Set type: interacting protein
Association: protein-protein associations from low-throughput or high-throughput protein-protein interaction data
Measurement: association by data aggregation

Genes (143):
- ABCD3 (ATP binding cassette subfamily D member 3)
- AKAP11 (A-kinase anchoring protein 11)
- AKT1 (AKT serine/threonine kinase 1)
- AKT2 (AKT serine/threonine kinase 2)
- ARK2C (arkadia (RNF111) C-terminal like ring finger ubiquitin ligase 2C)
- ATAD3B (ATPase family AAA domain containing 3B)
- AXIN1 (axin 1)
- BACH1 (BTB domain and CNC homolog 1)
- BMAL1 (basic helix-loop-helix ARNT like 1)
- BUB3 (BUB3 mitotic checkpoint protein)
- C1orf116 (chromosome 1 open reading frame 116)
- CAD (carbamoyl-phosphate synthetase 2, aspartate transcarbamylase, and dihydroorotase)
- CCNA2 (cyclin A2)
- CCP110 (centriolar coiled-coil protein 110)
- CCT6A (chaperonin containing TCP1 subunit 6A)
- CDH1 (cadherin 1)
- CDKN2A (cyclin dependent kinase inhibitor 2A)
- CEP97 (centrosomal protein 97)
- CNOT11 (CCR4-NOT transcription complex subunit 11)
- CNOT12 (CCR4-NOT transcription complex subunit 12)
- CNOT2 (CCR4-NOT transcription complex subunit 2)
- CNOT3 (CCR4-NOT transcription complex subunit 3)
- CPSF7 (cleavage and polyadenylation specific factor 7)
- CREBBP (CREB binding lysine acetyltransferase)
- CSNK1D (casein kinase 1 delta)
- CTBP2 (C-terminal binding protein 2)
- DCAF7 (DDB1 and CUL4 associated factor 7)
- DDB1 (damage specific DNA binding protein 1)
- DGKA (diacylglycerol kinase alpha)
- DHX8 (DEAH-box helicase 8)
- DNAJA2 (DnaJ heat shock protein family (Hsp40) member A2)
- DOCK9 (dedicator of cytokinesis 9)
- DYNLL1 (dynein light chain LC8-type 1)
- DYRK1B (dual specificity tyrosine phosphorylation regulated kinase 1B)
- ENAH (ENAH actin regulator)
- EP300 (EP300 lysine acetyltransferase)
- EP400 (E1A binding protein p400)
- EPB41L5 (erythrocyte membrane protein band 4.1 like 5)
- ERBIN (erbb2 interacting protein)
- ESR1 (estrogen receptor 1)
- EYA3 (EYA transcriptional coactivator and phosphatase 3)
- FAM117A (family with sequence similarity 117 member A)
- FAM117B (family with sequence similarity 117 member B)
- FAM222A (family with sequence similarity 222 member A)
- FAM222B (family with sequence similarity 222 member B)
- FAM53C (family with sequence similarity 53 member C)
- FOXK1 (forkhead box K1)
- GATA1 (GATA binding protein 1)
- GLCCI1 (glucocorticoid induced 1)
- GLI2 (GLI family zinc finger 2)
- GLI3 (GLI family zinc finger 3)
- HDAC1 (histone deacetylase 1)
- HDAC3 (histone deacetylase 3)
- HIPK2 (homeodomain interacting protein kinase 2)
- HNF4A (hepatocyte nuclear factor 4 alpha)
- HSPA1B (heat shock protein family A (Hsp70) member 1B)
- ITGB4 (integrin subunit beta 4)
- JUN (Jun proto-oncogene, AP-1 transcription factor subunit)
- KAT8 (lysine acetyltransferase 8)
- KIAA0232 (KIAA0232)
- KLF5 (KLF transcription factor 5)
- KPNB1 (karyopherin subunit beta 1)
- LEMD3 (LEM domain containing 3)
- LZTS2 (leucine zipper tumor suppressor 2)
- MECP2 (methyl-CpG binding protein 2)
- MFN2 (mitofusin 2)
- MSL3 (MSL complex subunit 3)
- MTCH1 (mitochondrial carrier 1)
- MYB (MYB proto-oncogene, transcription factor)
- NCOR1 (nuclear receptor corepressor 1)
- NFIX (nuclear factor I X)
- NLK (nemo like kinase)
- OBI1 (ORC ubiquitin ligase 1)
- OPA1 (OPA1 mitochondrial dynamin like GTPase)
- PASK (PAS domain containing serine/threonine kinase)
- PCID2 (PCI domain containing 2)
- PKM (pyruvate kinase M1/2)
- PML (PML nuclear body scaffold)
- PPP1R3F (protein phosphatase 1 regulatory subunit 3F)
- PRDM16 (PR/SET domain 16)
- PRKACA (protein kinase cAMP-activated catalytic subunit alpha)
- PRKAR1A (protein kinase cAMP-dependent type I regulatory subunit alpha)
- PRMT5 (protein arginine methyltransferase 5)
- PSPC1 (paraspeckle component 1)
- PTGES3 (prostaglandin E synthase 3)
- RANBP2 (RAN binding protein 2)
- RANGAP1 (Ran GTPase activating protein 1)
- RARA (retinoic acid receptor alpha)
- RB1 (RB transcriptional corepressor 1)
- RB1CC1 (RB1 inducible coiled-coil 1)
- RBL1 (RB transcriptional corepressor like 1)
- RBL2 (RB transcriptional corepressor like 2)
- RIN1 (Ras and Rab interactor 1)
- RNF111 (ring finger protein 111)
- RNF169 (ring finger protein 169)
- RPS27A (ribosomal protein S27a)
- SACK1G (scaffolding CK1 anchoring protein G)
- SHANK2 (SH3 and multiple ankyrin repeat domains 2)
- SIAH2 (siah E3 ubiquitin protein ligase 2)
- SIK3 (SIK family kinase 3)
- SIN3A (SIN3 transcription regulator family member A)
- SIPA1L1 (signal induced proliferation associated 1 like 1)
- SIPA1L2 (signal induced proliferation associated 1 like 2)
- SIPA1L3 (signal induced proliferation associated 1 like 3)
- SIRT1 (sirtuin 1)
- SIX1 (SIX homeobox 1)
- SKIL (SKI like proto-oncogene)
- SLC25A3 (solute carrier family 25 member 3)
- SLC25A5 (solute carrier family 25 member 5)
- SLC25A6 (solute carrier family 25 member 6)
- SMAD1 (SMAD family member 1)
- SMAD2 (SMAD family member 2)
- SMAD3 (SMAD family member 3)
- SMAD4 (SMAD family member 4)
- SMAD5 (SMAD family member 5)
- SMURF1 (SMAD specific E3 ubiquitin protein ligase 1)
- SMURF2 (SMAD specific E3 ubiquitin protein ligase 2)
- SNW1 (SNW domain containing 1)
- SPI1 (Spi-1 proto-oncogene)
- SQOR (sulfide quinone oxidoreductase)
- TBL1XR1 (TBL1X/Y related 1)
- TECR (trans-2,3-enoyl-CoA reductase)
- TGFBR1 (transforming growth factor beta receptor 1)
- TLE3 (TLE family member 3, transcriptional corepressor)
- TP53 (tumor protein p53)
- TRIM28 (tripartite motif containing 28)
- TROAP (trophinin associated protein)
- TRPS1 (transcriptional repressor GATA binding 1)
- TUBA1B (tubulin alpha 1b)
- U2AF2 (U2 small nuclear RNA auxiliary factor 2)
- UBAP2L (ubiquitin associated protein 2 like)
- UBC (ubiquitin C)
- UBE2D1 (ubiquitin conjugating enzyme E2 D1)
- UBE2D3 (ubiquitin conjugating enzyme E2 D3)
- UBE2I (ubiquitin conjugating enzyme E2 I)
- USP11 (ubiquitin specific peptidase 11)
- WDCP (WD repeat and coiled coil containing)
- WDR6 (WD repeat domain 6)
- WRNIP1 (WRN helicase interacting protein 1)
- WWP2 (WW domain containing E3 ubiquitin protein ligase 2)
- YY1 (YY1 transcription factor)
- ZFYVE9 (zinc finger FYVE-type containing 9)
- ZNF516 (zinc finger protein 516)
